Organism: Mus musculus
Source: miEAA, GO Annotations indirect mature

microRNAs (4):
mmu-miR-15a-5p mmu-miR-190a-5p mmu-miR-24-3p mmu-miR-26a-5p

microRNA set: positive regulation of Golgi to plasma membrane protein transport (GO:0042998)
